Disease: NEURODEVELOPMENTAL DISORDER WITH BRAIN ANOMALIES AND WITH OR WITHOUT VERTEBRAL OR CARDIAC ANOMALIES
Species: Rattus norvegicus
Database: Rat Genome Database disease ontology annotations
Identifier: DOID:9002794
Synonyms: NEDBAVC
Parent terms: is a Neurodevelopmental Disorders; is a Multiple Abnormalities
Evidence codes: ISO sequence orthology

Genes annotated directly (1):
- Dhx37 (DEAH-box helicase 37): ISO from OMIM; ISO from ClinVar PMID:25741868
